Organism: Homo sapiens
Source: Harmonizome dataset Pathway Commons Protein-Protein Interactions
Set type: interacting protein
Association: protein-protein associations from low-throughput or high-throughput protein-protein interaction data
Measurement: association by data aggregation

Genes (826):
PUF60, KIF5B, MARK2, MYO1C, PLOD1, SDHA, RPL19, DHX15, RPL6, HSD17B10, MARS1, SERPINB2, KRT5, HSPA5, MICU2, KPNA1, RPL27A, MCM3, EIF3C, LAMB2, ACTBL2, SNRPC, AHCYL2, PRPH, GTF3C1,
BTBD9, RPS28, EEF1A2, KRT16, RPS25, PHGDH, NIPSNAP2, CDSN, SPR, TOP1, ABHD10, RPS6KA3, NUP153, RPL12, HSP90AB1, NME1, TUBB4B, SLC25A3, ZG16B, EEF1G, MATR3, KPNA3, ATG3, RPS5, KRT17,
CLTC, KRT6B, DDB1, FLG2, NACA, NUAK1, TRAP1, SFPQ, HSPA6, PLEC, YWHAG, TPR, LAGE3, IGF2BP3, MAPK8, PSMB3, SARS2, RPN1, PSMB2, PGK1, RPLP2, TFG, ARF1, AP2A1, HRNR,
CAND1, HSPA4, GCN1, RPTN, CTSD, NSUN2, IARS1, TIMM50, CCT7, AHCY, TF, NXF1, DCD, EIF3B, PCBP1, HNRNPA2B1, DDX5, ATP5MG, CCT2, S100A9, PKN1, COXFA4, RPS18, SRPK1, CAT,
VIM, CAMK1D, RPS8, PGAM2, TNIK, BCKDHA, TIMM17B, LARP4B, KRT13, TUBA4A, CIRBP, RBM14, NUP214, RAN, RPL10L, MARK3, ACTB, LARS1, HSPA7, KRT80, PRPF39, COPB2, QARS, SNRPB, BRIX1,
NCOA7, CDC45, EIF3E, CARM1, PSMC6, RBBP7, SF3B3, STK10, SUB1, EIF3I, HLA-H, PFN1, FNIP1, ALDH16A1, S100A8, WBP2, SRSF1, SLIRP, ANXA1, PDIA6, HNRNPAB, HNRNPH3, DLD, RPL11, NEDD8,
PRMT1, TIA1, KRT19, ENPP1, SNRPE, RPL37A, CSNK2A1, FTSJ3, KRT6A, MYH11, GANAB, SMC4, CCDC14, HNRNPR, IGHA1, RAB15, TRIM28, ANXA2, YME1L1, ANK2, SSR4, PPP2R2B, SURF4, HNRNPF, MOV10,
RPS14, RPS19, IMPDH2, USP28, RPS6, RPL36, WDR77, H2BC21, DDX3X, RPL5, PPP2CA, NCAPD3, KRT8, ELAVL1, DSG1, COPB1, RPL27, PSMD3, FLNA, IGF2BP1, CAMK2D, CKB, CDK3, GPC6, CUL1,
CUL3, PAICS, KRT84, NUDT21, GYS1, PTK2B, VDAC2, MELK, IPO7, POLR2A, KBTBD6, TMX1, MAP1B, PSMD1, ANXA7, DOK1, GPRC5A, DGAT2L7P, SNRNP70, POLR1A, ULK3, TAF15, U2SURP, EIF3H, NSMAF,
CSTB, STAU1, RPS12, SMN2, NUP88, RBM34, GART, FABP5, RPLP0, PRDX3, PHLPP1, PFN2, CHMP2A, AMPD1, FLG, CAVIN1, CCT3, GAK, HNRNPM, CRK, KRT9, PRKCA, NQO2, LYZ, RARS1,
FLNB, CALM1, NONO, KHSRP, PKM, NAP1L1, RPS16, SYNE2, PDIA4, YBX1, NAT10, KRT85, H1-2, PSMD6, PRKAG2, TMEM160, ZYX, EIF4A1, RPL31, VCP, UBE2O, RPN2, TANK, RDX, QPCT,
ILF3, EIF5A, NDUFS2, NUCLEOLIN, HSPA1L, PSMA2, PKLR, ALDOC, TCP1, FKBP10, ECH1, GAPDH, PPL, ILF2, PSMA4, SERPINB5, AP2M1, WDR48, SF3B4, KRT7, EEF1D, PRKAG1, RPL10A, DNAJB1, SF3A1,
EIF4G1, SPTBN1, RPS15A, FBXO22, KRT24, NDUFA5, TMED9, CLTCL1, GSK3A, RPL23A, NEFM, CKAP4, PSMA5, IGHM, CANX, KRT73, CRNN, TUBB1, SRP14, NEK9, F7, SDHB, PTBP1, AIFM1, ERCC1,
XRN2, UBASH3B, IGKV1-5, SEC24C, PABPC4, PGAM5, RUVBL2, CAPZB, PRPF6, LGALS7B, TNK1, YWHAB, FAM120A, CSE1L, RPL24, CRKL, RANGAP1, S100A16, MDN1, DAZAP1, JUP, PRKAB2, PRPF19, RBM39, HADHB,
KRT77, PIGK, RANBP9, DSC1, SF3B1, TGM3, GPC4, PHB1, PSMC5, ENO1, HACD3, CFL1, PKN2, MIF, MRPL38, SERPINB4, HSPH1, NOP2, HSPA9, RPS13, SRSF3, DSC2, RSL1D1, USP25, WDR11,
RAD54L2, KRT82, RNASEH1, EPRS1, RAB7A, CAMK2G, ASPH, CDK4, CDC5L, RPS7, RAB33B, RPLP1, MICU1, RPS6KA4, RPS2, BUB3, GFAP, DHX9, TUBA1B, HSPD1, CAD, SSB, HSPE1, RPS10, AAK1,
PSMD11, MAGED1, COPE, KRT15, DYNC1H1, HNRNPD, PRKCI, YAE1, MVP, S100A11, PSMC4, KLHL9, AURKA, RPS20, EIF3D, AP2B1, KRT1, EWSR1, ANKFY1, LGMN, RO60, RUVBL1, TMLHE, PARS2, SERBP1,
UBA52, PRDX1, PRDX6, SNRPG, ELL, NBR1, AGL, TRIM21, RPL13A, FAM91A1, STK3, ALYREF, PRDX2, PRKDC, DUT, C1QBP, GRB2, ARG1, RPL3, AGO2, SLX4, DCAF1, CALR, EPDR1, ARFGEF2,
EIF3A, GLG1, UPF1, DNAJB6, AIMP2, SSBP1, EFTUD2, RPL15, AGO1, PIK3R2, TBK1, H1-10, CEP78, FER, KEAP1, RPL18A, HNRNPA1, SRP9, MTHFD1, SRSF5, TBC1D2B, DDR1, TMED10, PSMB4, AHNAK,
ATP5F1B, AZI2, HDAC6, CCT6A, RPS24, TRMT61B, PSMA7, MSH6, INA, PSMD12, RPS3, DLAT, SEC24B, GEMIN5, EMILIN3, SYNCRIP, SNRPD2, STBD1, ACADM, COPA, MRE11, HNRNPC, ATG7, MYL6, FASN,
CALCOCO2, HP, PPIA, PRDX4, IGHG2, RPL7, SIK3, PRPF8, DDX20, RAB1A, SEC23A, CALML5, EME1, HSP90B1, EIF3L, ATP5F1A, MLEC, GABARAPL2, RPS9, RPL23, PSMC2, RCN2, PABPC1, RPS4X, RPL21,
PABPN1, RCBTB1, DLST, MCM5, RPL18, YTHDC2, ABCD3, MSH2, MUS81, ACTN4, KRT78, DYNLL1, APOBEC3B, RNF20, CDC37, PRKAA1, TUBB, ANXA4, RPL35A, TIMM44, SRRT, XIRP2, ALB, EXOSC9, HSPA1B,
POLR1C, DDX1, G3BP1, KPNA4, UQCRC2, RANBP6, PSMC3, KYAT3, SNRPD1, SLC25A13, DDX17, KRT18, BLOC1S5, FLCN, TNK2, KRT10, PPP2R3A, PRKAA2, RPS11, NIPSNAP1, LIMA1, PRRC2C, GSK3B, WRNIP1, NUP50,
LYAR, GEMIN6, TWNK, EEF2, ACACA, WWOX, RPL13, PIP, DSP, ALDH3A2, COPG1, TENM3, GRWD1, PRKCSH, BMP2K, RPL22, LSM2, MKLN1, LLGL1, RRBP1, SERPINB13, PLOD3, ASAH1, SQSTM1, HSP90AA1,
RPS21, IGLC1, RPL10, HPRT1, HNRNPUL1, PDPK1, AURKB, H2BC13, C18orf32, PWP1, ATP5F1C, EPPK1, SEC24A, HNRNPH1, PDIA3, ANP32A, CLIC1, MARK4, TP53BP1, HNRNPA3, PLS3, HNRNPU, PSMB1, LDHA, RPS3A,
DARS1, H2AC4, EZR, RPS29, FUS, PSMA1, ACTA2, LARP1, KARS1, TUBA1C, XPO1, USP4, GTF2I, SERPINB3, ERCC4, RPL14, HNRNPL, SNRPD3, NIF3L1, DNAJC10, SF3B2, YWHAE, KRT3, IPO5, SERPINA1,
STK4, ENO2, BCAP31, RTCB, KRT6C, DDOST, CHLSN, CALML3, RPS17, NUP210, SRSF7, TXN, PAGR1, GABARAPL1, TIAL1, MAP3K11, EEF1A1, MDH2, RPL8, EEF1B2, FLII, HNRNPH2, SLX1B, HMGB1, HSD17B4,
CAPRIN1, TBKBP1, RPSA, STRAP, SIK2, ALDH2, ALDH9A1, ATP5PO, WDR45B, ASPRV1, USPL1, PRPF38B, RPL17, ACOX1, IKBKE, RPL4, PSMC1, PRMT5, DIP2B, CYP2C8, KTN1, NSUN4, GYG1, PSMD2, KRT14,
CHEK1, PKP1, ATG4B, DYNC1LI1, GSTP1, MYBBP1A, TGM1, MAPK14, LGALS3BP, PCBP2, POF1B, PSMA3, CLPB, EIF5A2, CAMKK2, SNRNP200, CTNND1, ACTN1, CBR3, H4C6, PSMD4, RPL7A, UBC, RACK1, PRKCD,
GSN, EIF3G, CCT4, GNL3, IQGAP1, SPTAN1, TNRC6B, SAV1, FBXW4, SHC1, UBR5, IDS, PIM1, HUWE1, PSMD13, UCHL1, CYP4Z2P, RPS26, HNRNPK, DYNC1LI2, SLC25A5, AIMP1, NUDT1, EXOSC10, KRT75,
YWHAQ, GTF3C3, HNRNPDL, ATP2A2, PSMA6, LMNA, MYO6, TNPO1, RBBP4, HSPB1, CCT8, TEX10, HADHA, PSME3, U2AF2, HSPA8, YBEY, DDX21, RBMXL2, RPS23, VTN, PSMB5, TAGLN2, DNAJC13, TCEAL2,
RPS27, LETM2, COX11, COPS7A, RBBP6, DHX30, USP1, HSP90AA2P, PRKAB1, SFN, NEDD4, MRPS9, SLX4IP, KCTD10, GEMIN4, SAMHD1, SUPT16H, PPP2R1A, MYH9, NUMA1, PLK1, AHCYL1, PCBD1, ECPAS, NPM1,
OSBPL8, KRT76, RPS6KA6, SYK, TMED2, KRT2, CTPS1, RPL30, PGD, YWHAZ, TRA2A, GABARAP, CTSA, RCC2, CPSF6, KCTD13, GOLGB1, SGPL1, XRCC6, RAB39A, EPS15, DYNC1I2, PRKACA, KPNB1, RPS6KA1,
RANBP2

Gene set: KRT4
keratin 4, type II. The protein encoded by this gene is a member of the keratin gene family. The type II cytokeratins consist of basic or neutral proteins which are arranged in pairs of heterotypic keratin chains coexpressed during differentiation of simple and stratified epithelial tissues. This type II cytokeratin is specifically expressed in differentiated layers of the mucosal and esophageal epithelia with family member KRT13. Mutations in these genes have been associated with White Sponge Nevus, characterized by oral, esophageal, and anal leukoplakia. The type II cytokeratins are clustered in a region of chromosome 12q12-q13. [provided by RefSeq, Jul 2008] (NCBI Entrez Gene Database, 3851)
Link: http://www.ncbi.nlm.nih.gov/gene/3851
